Curated Gene Ontology annotations of one organism
Evidence codes: EXP inferred from experiment; IDA direct assay; IMP mutant phenotype; IPI physical interaction; ISS sequence or structural similarity

(2E,6E)-farnesyl diphosphate synthase activity (molecular function, GO:0004337)
- Q9KWR7 (Geranylgeranyl diphosphate synthase): enables, IDA PMID:23493556

1-phosphofructokinase activity (molecular function, GO:0008662)
- fruK (1-phosphofructokinase): enables, ISS

DNA topoisomerase type II (double strand cut, ATP-hydrolyzing) activity (molecular function, GO:0003918)
- gyrB (DNA gyrase subunit B): enables, ISS

L-erythro-3-methylmalyl-CoA lyase activity (molecular function, GO:0043959)
- mcl1 (L-malyl-CoA/beta-methylmalyl-CoA lyase): enables, EXP PMID:15687206

cyclic pyranopterin monophosphate synthase activity (molecular function, GO:0061799)
- moaC (Cyclic pyranopterin monophosphate synthase): enables, ISS

cysteine desulfurase activity (molecular function, GO:0031071)
- nifS (Cysteine desulfurase): enables, ISS

dihydroxy-acid dehydratase activity (molecular function, GO:0004160)
- ilvD (Dihydroxy-acid dehydratase): enables, ISS

ferredoxin-NADP+ reductase activity (molecular function, GO:0004324)
- fpr (Flavodoxin/ferredoxin--NADP reductase): enables, EXP PMID:14572660; enables, EXP PMID:24016470

flavin transferase activity (molecular function, GO:7770036)
- rnfF (FAD:protein FMN transferase): enables, ISS

glutamine synthetase activity (molecular function, GO:0004356)
- glnA (Glutamine synthetase): enables, ISS

hydroxylamine reductase activity (molecular function, GO:0050418)
- hcp (Hydroxylamine reductase): enables, EXP PMID:15322098

identical protein binding (molecular function, GO:0042802)
- mopB (Molybdenum-pterin-binding protein MopB): enables, IPI with UniProtKB:Q08386 PMID:19502397
- mopA (Molybdenum-pterin-binding protein MopA): enables, IPI with UniProtKB:Q08385 PMID:19502397

kinase activity (molecular function, GO:0016301)
- regB (histidine kinase): enables, IDA PMID:10347192

malyl-CoA lyase activity (molecular function, GO:0050083)
- mcl1: enables, IDA PMID:15687206

metal ion binding (molecular function, GO:0046872)
- mcl1: enables, IDA PMID:15687206

molybdate ion binding (molecular function, GO:0030973)
- modA (Molybdate-binding protein ModA): enables, ISS

oxidoreductase activity, acting on paired donors, with incorporation or reduction of molecular oxygen (molecular function, GO:0016705)
- bluB (5,6-dimethylbenzimidazole synthase): enables, ISS

phosphoenolpyruvate-protein phosphotransferase activity (molecular function, GO:0008965)
- fruB(HI) (Multiphosphoryl transfer protein): enables, ISS

phosphorelay response regulator activity (molecular function, GO:0000156)
- regA (Photosynthetic apparatus regulatory protein RegA): enables, IMP PMID:10781552

porphobilinogen synthase activity (molecular function, GO:0004655)
- hemB (Delta-aminolevulinic acid dehydratase): enables, EXP PMID:15555082

protein binding (molecular function, GO:0005515)
- mopB: enables, IPI with UniProtKB:D5ARW3 PMID:19502397; enables, IPI with UniProtKB:Q08385 PMID:19502397
- mopA: enables, IPI with UniProtKB:Q08386 PMID:19502397
- ccoQ (Cytochrome oxidase putative subunit): enables, IPI with UniProtKB:D5ARP7 PMID:18556791

protein-phosphocysteine-D-fructose-phosphotransferase system transporter activity (molecular function, GO:0090582)
- fruA (PTS system fructose-specific EIIB'BC component): enables, ISS

bacteriochlorophyll biosynthetic process (biological process, GO:0030494)
- bchM (Magnesium-protoporphyrin O-methyltransferase): involved in, IMP PMID:8158642

cobalamin biosynthetic process (biological process, GO:0009236)
- bluB: involved in, ISS

phosphoenolpyruvate-dependent sugar phosphotransferase system (biological process, GO:0009401)
- fruA: involved in, ISS

phosphorelay signal transduction system (biological process, GO:0000160)
- regB: involved in, IDA PMID:10347192

protein autophosphorylation (biological process, GO:0046777)
- regB: involved in, IDA PMID:10347192

regulation of nitrogen utilization (biological process, GO:0006808)
- glnB (Nitrogen regulatory protein P-II): involved in, IMP PMID:12904560

trans, trans-farnesyl diphosphate biosynthetic process (biological process, GO:0045337)
- Q9KWR7: involved in, IDA PMID:23493556

cytoplasm (cellular component, GO:0005737)
- hcp: located in, EXP PMID:15322098
- dnaN (Beta sliding clamp): located in, ISS
- gyrB: located in, ISS
- glnA: located in, ISS

membrane (cellular component, GO:0016020)
- rnfA (Ion-translocating oxidoreductase complex subunit A): part of, IDA PMID:9154934
- dctM (C4-dicarboxylate TRAP transporter large permease protein DctM): part of, IDA PMID:9287004

organellar chromatophore (cellular component, GO:0070111)
- rnfA: part of, IDA PMID:9154934

periplasmic space (cellular component, GO:0042597)
- dctP (C4-dicarboxylate-binding periplasmic protein DctP): located in, EXP PMID:1569065

plasma membrane (cellular component, GO:0005886)
- dctQ (C4-dicarboxylate TRAP transporter small permease protein DctQ): located in, EXP PMID:9287004; located in, EXP PMID:11150659
- fruA: located in, ISS
- dctM: located in, EXP PMID:9287004
- ccoP (Cbb3-type cytochrome c oxidase subunit CcoP): located in, ISS

plasma membrane-derived chromatophore membrane (cellular component, GO:0042717)
- rnfA: located in, ISS
- rnfC (Ion-translocating oxidoreductase complex subunit C): located in, EXP PMID:9492268
- rnfB (Ion-translocating oxidoreductase complex subunit B): located in, EXP PMID:9492268

Organism: Rhodobacter capsulatus
